Set: Paroxysmal Nonkinesigenic Dyskinesia
Species: Homo sapiens
Database: Harmonizome dataset DisGeNET Gene-Disease Associations
Link: https://www.disgenet.org/browser/0/1/0/C1869117
Set type: disease
Association: gene-disease associations curated from genetic association studies
Measurement: genetic association by data aggregation from genome-wide association and other genetic association studies

Genes (41):
ARG2, ASIC4, CCDC6, CD14, CDH1, CDKN2A, CEACAM7, CFL1, CLCN1, CLDN4, F9, GCH1, HIF1A, HMGB1, IFNA1, IFNA13, IL3, KCNMA1, KLF7, KRAS, LPAR1, MR1, MUC1, NOTCH3, PDC,
PNKD, PROM1, PRRT2, PTCH1, RET, RUNX2, SCN8A, SLC2A1, SLC4A3, ST3GAL5, TAS2R38, TLR7, TLR9, TP53, UGP2, ZNF185
